# ACAGUAA

Organism: Gallus gallus
Source: miEAA, miRBase Seed family mature

microRNAs (1):
gga-miR-2184a-5p
